Set: mitochondrial gene expression (GO:0140053)
Species: Caenorhabditis elegans
Database: WormEnrichr library Coexpression Predicted GO Biological Process 2018
Set type: genes predicted for the term from their co-expression with genes already linked to it

Genes (200):
abce-1 abcf-3 acl-11 atad-3 bckd-1B C11D2.4 C11D2.7 C14B9.10 C17G10.1 C32E8.9 C34C12.8 C43E11.9 C45E5.1 cdkr-3 ciao-1 clpp-1 coa-6 coq-2 coq-3 coq-5 coq-8 cox-15 cox-17 cps-6 cri-3
cuc-1 cyn-3 daf-31 daf-41 dars-1 ddb-1 ddl-3 ddp-1 dhod-1 dis-3 dnj-10 dnj-15 dnj-21 dnj-9 dpm-1 drr-2 ech-5 eelo-2 eif-3.F eif-3.K emg-1 erfa-1 erfa-3 exos-3 F09E5.3
F30F8.9 F37F2.2 F45G2.8 F45G2.9 F46B6.6 F52C12.2 F52C12.6 F52C6.3 F56B3.11 fars-1 fars-2 fars-3 fbf-2 fdps-1 fecl-1 gfm-1 gldi-1 gmps-1 gtf-2H4 haf-6 har-1 him-3 hmgs-1 hrg-4 hsp-60
iars-1 iars-2 ife-1 K05C4.5 K10C3.5 lars-2 let-754 lpd-8 mals-1 manf-1 mars-1 mcat-1 metl-1 mppa-1 mppb-1 mrpl-10 mrpl-11 mrpl-13 mrpl-16 mrpl-2 mrpl-20 mrpl-23 mrpl-24 mrpl-39 mrpl-41
mrpl-47 mrpl-51 mrpl-55 mrpl-58 mrps-12 mrps-15 mrps-17 mrps-18A mrps-18B mrps-2 mrps-21 mrps-24 mrps-6 mrps-7 mrps-9 mtrf-1L mtss-1 nars-1 natb-1 ndab-1 ndab-2 ndub-3 nduf-6 nduf-9 ndus-8
nduv-2 ndx-4 nmrk-1 nol-16 nsun-1 nsun-5 nuaf-3 nud-1 pars-1 pas-1 pas-2 pas-4 pas-7 pbs-4 pfd-1 phb-1 phb-2 ppgn-1 prde-1 prdx-6 pro-1 psme-3 puf-12 R74.7 rbd-1
romo-1 rpc-25 rpl-11.1 rpl-13A rpl-14 rpl-15 rpl-17 rpl-22 rpl-26 rpl-29 rpl-31 rpl-35 rplp-1 rps-15 rps-16 rps-19 rps-23 rps-7 rrp-1 sars-2 set-29 sod-2 sucl-2 T27E9.2 taf-13
timm-17B.1 timm-23 tin-10 tin-13 tin-44 tin-9.1 tmem-208 tomm-20 tomm-40 tomm-7 tufm-1 tufm-2 ubh-4 vars-1 wah-1 xpa-1 Y116A8C.30 Y22D7AL.10 Y39B6A.34 Y45F10D.7 Y53C12B.1 Y53G8AR.5 Y53G8AR.8 ZK1127.4 ZK1127.5
